Organism: Homo sapiens
Source: DISEASES (Jensen lab), experiments channel; confidence from 1 to 5

Genes annotated directly: confidence 1, TIGA (23):
STRADB, EXOC2, ACSF3, TGIF2, SLA2, IRF4, NDRG3, CDK5RAP1, CDH15, SLC16A8, DLGAP4, SUGCT, PICK1, MYL9, SNTA1, RAB5IF, ZNF778, CTSK, LEKR1, TIPARP, DUSP22, CBFA2T2, SLC22A31

Genes annotated directly: confidence 2, TIGA (41):
PRDM7 VPS9D1 FTO TRPC4AP DPEP1 GSS MMP24 TMEM184B ACSS2 TMPRSS2 RPGRIP1L ITCH EIF6 EPB41L1 CDK10 SPATA2L CPNE7 MYH7B PROCR BACE2 TP53INP2 DYNLRB1 MAP1LC3A SPATA33 SCAND1
SPG7 CHMP1A RPL13 MMP24OS PIGU BAIAP2L2 MAFF MX1 FAM3B SACK1C GRM5 FANCA CNBD2 UQCC1 ZNF276 NCOA6

Further genes annotated to more specific terms (206):
ACTRT3, ADAM15, ADAMTS12, ADGRV1, AGR3, AHR, AKAP12, AMACR, AMDHD1, ANKRD11, ANXA9, AP4B1, APOLD1, ARFRP1, ARHGEF12, ARNT, ASIP, ATM, ATP11A, ATP1B2, BACH2, BCL2L15, BMP1, BNIPL, C11orf65,
C1orf56, C1QTNF3, CACTIN, CASP10, CASP8, CCDC38, CCND1, CD68, CDC42SE1, CDCA7L, CDH1, CDH3, CDKAL1, CDKN2A, CDKN2B, CENPBD1P, CERS2, CKS1B, CLPTM1L, COL17A1, CTXND2, CYP1B1, DBNDD1, DCLRE1B, DCST1,
DCST2, DDX47, DEF8, DENND6B, DMRTA1, DMTN, DNAH2, DOHH, DRC4, DSTYK, DTNB, EFCAB11, EFNA3, EFNA4, EFNB3, EIF2S2, EIF4A1, FGF17, FHIP2B, FLACC1, FLAD1, FMN1, FOXD3, FOXQ1, FXR2,
FZR1, GABPB2, GIPC3, GMEB2, GPR37, GPRC5A, GPRC5D, GREM1, HAL, HDAC10, HEBP1, HELZ2, HERC2, HIPK1, HLA-DOB, HLA-DQA2, HLA-DQB2, HMG20B, HR, HSD17B2, KCNK13, KIAA0930, LENEP, LGI3, LIME1,
LRIG2, LRRC31, LRRC34, LRRIQ4, LTA4H, LTO1, LURAP1L, LYSMD3, MAGI3, MAPK11, MAPK12, MC1R, MCF2L, MED13L, MFSD12, MINDY1, MITF, MKLN1, MLLT11, MPDU1, MPHOSPH6, MTAP, MX2, MYNN, NFIC,
NOX4, NPAT, NPM2, NUAK2, NUDT18, OAF, OCA2, OLFML3, PARP1, PBXIP1, PDE6A, PIP5K1C, PLA2G6, PLXNB2, PMVK, POMT1, POU2F3, PPARGC1B, PPP6R2, PRRT1B, PRUNE1, PSMB8, PSMB9, PTPN22, PYGO2,
RALY, RAPGEF1, RAPGEF5, RBBP5, REEP4, RMDN2, RSBN1, RTEL1, RXFP3, SAT2, SELENOO, SENP3, SETDB1, SFTPC, SH3PXD2A, SHBG, SHC1, SLC2A4RG, SLC45A2, SLC6A18, SLC6A19, SLC6A3, SLK, SMIM24, SNRPF,
SOX15, SOX6, SPIRE2, STMN3, STN1, TANGO6, TAP1, TAP2, TBXA2R, TCF25, TDP1, TEKTIP1, TERT, TLCD5, TMCC2, TNFRSF6B, TP53, TRABD, TRAK2, TRPA1, TUBB3, TUBGCP6, TYR, TYRP1, UCK1,
WRAP53, XPO7, ZBTB46, ZBTB7B, ZFP36L1, ZGPAT

Term: melanoma
A cell type cancer that has material basis in abnormally proliferating cells derives from melanocytes which are found in skin, the bowel and the eye.
Identifier: DOID:1909
Synonyms: Malignant Melanoma; malignant melanomas; Malignant Melanoma, Somatic; melanomas; naevocarcinoma
Parent terms: is a cell type cancer; is a Nevi and Melanomas
Child terms with annotated genes: epithelioid cell melanoma (3); uveal melanoma (7); skin melanoma (216)
